Kinase: DAPK1 (death associated protein kinase 1)
Species: Homo sapiens
Database: KEA3, Cheng.KSIN library
Content: kinase-substrate interactions compiled by Cheng and colleagues

Substrates (5):
MYL12B, CAMKK2, TP53, BECN1, MCM3
